Therapeutic Target Database, clinical trial target

Drugs by highest clinical status
Clinical trial: KGP94 (inhibitor)
Patented: PMID27998201-Compound-1 (inhibitor); PMID27998201-Compound-19 (inhibitor); Phenylalanine derivative 1 (inhibitor); PMID27998201-Compound-7 (inhibitor); PMID27998201-Compound-6 (inhibitor); PMID27998201-Compound-17 (inhibitor); PMID27998201-Compound-9 (inhibitor); PMID25399719-Compound-17 (inhibitor); PMID27998201-Compound-5 (inhibitor); PMID27998201-Compound-12 (inhibitor)
Preclinical: CLIK-148; CLIK-181; SD1002; Z-Phe-Ala-diazomethylketone; SD1003; L-006235-1 (inhibitor)
Investigative: [(3-Bromophenyl)-m-tolyl-ketone]thiosemicarbazone (inhibitor); Bis(3-bromophenyl)(5-hydroxy)thiosemicarbazone (inhibitor); CAA0225 (inhibitor); BIPHENYL-4-YL-ACETALDEHYDE (inhibitor); Peptide alpha-keto-beta-aldehyde-based inhibitors (inhibitor); (3-Bromobenzoylpyridine)thiosemicarbazone (inhibitor); 1-(1,3-diphenylpropylidene)thiosemicarbazide (inhibitor); 6-(benzylamino)-9-butyl-9H-purine-2-carbonitrile (inhibitor); [2-Phenylacetophenone]thiosemicarbazone (inhibitor); Bis(3-Fluorophenyl)-ketone]thiosemicarbazone (inhibitor); 9-benzyl-6-(benzylamino)-9H-purine-2-carbonitrile (inhibitor); 1-(phenyl(p-tolyl)methylene)thiosemicarbazide (inhibitor); Bis(3-bromophenyl)(4-hydroxy)thiosemicarbazone (inhibitor); [(3-Bromophenyl)-p-tolyl-ketone]thiosemicarbazone (inhibitor); N-(tert-butoxycarbonyl)-tyrosyl-glycine-nitrile (inhibitor); (S)-tert-butyl 1-oxohexan-2-ylcarbamate (inhibitor); N-(tert-butoxycarbonyl)-isoleucyl-glycine-nitrile (inhibitor); N-(tert-butoxycarbonyl)-valyl-glycine-nitrile (inhibitor); N-(tert-butoxycarbonyl)-norleucyl-glycine-nitrile (inhibitor); N-(4-phenylbenzoyl)-phenylalanyl-glycine-nitrile (inhibitor); N-(tert-butoxycarbonyl)-leucyl-glycine-nitrile (inhibitor); N-acetyl-phenylalanyl-glycine-nitrile (inhibitor); N-(benzyloxycarbonyl)-leucyl-glycine-nitrile (inhibitor); N-benzoyl-phenylalanyl-glycine-nitrile (inhibitor); N-(tert-butoxycarbonyl)-methionyl-glycine-nitrile (inhibitor); (S)-1-benzylcyclopentyl 1-oxohexan-2-ylcarbamate (inhibitor); Cysteinesulfonic Acid (inhibitor); L-873724 (inhibitor)

Function: Important for the overall degradation of proteins in lysosomes.
EC number: EC 3.4.22.15
Class: Peptidase
Synonyms: Major excreted protein; MEP; Cathepsin L1; CTSL1
Gene: CTSL
Target: Cathepsin L (CTSL)
